microRNA set: L-type voltage-gated calcium channel complex (GO:1990454)
Species: Homo sapiens
Database: miEAA, GO Annotations indirect mature

microRNAs (290):
hsa-miR-7-5p, hsa-miR-216b-3p, hsa-miR-129-5p, hsa-miR-4755-3p, hsa-miR-5006-3p, hsa-miR-4680-5p, hsa-miR-378h, hsa-miR-580-5p, hsa-miR-3202, hsa-miR-7109-3p, hsa-miR-3650, hsa-miR-4801, hsa-miR-1911-3p, hsa-miR-223-3p, hsa-miR-6893-5p, hsa-miR-4487, hsa-miR-378c, hsa-miR-6832-3p, hsa-miR-920, hsa-miR-4489, hsa-miR-2114-3p, hsa-miR-7108-3p, hsa-miR-4505, hsa-miR-3615, hsa-miR-3941,
hsa-miR-625-5p, hsa-miR-4425, hsa-miR-4665-3p, hsa-miR-7161-5p, hsa-miR-7160-5p, hsa-miR-208a-3p, hsa-miR-485-5p, hsa-miR-6848-3p, hsa-miR-1225-3p, hsa-miR-6778-5p, hsa-miR-6826-3p, hsa-miR-4720-5p, hsa-miR-4667-3p, hsa-miR-3976, hsa-miR-935, hsa-miR-4697-3p, hsa-miR-1273h-5p, hsa-miR-513a-3p, hsa-miR-196b-5p, hsa-miR-4642, hsa-miR-548s, hsa-miR-3120-5p, hsa-miR-4271, hsa-miR-6754-5p, hsa-miR-378e,
hsa-miR-6825-5p, hsa-miR-4755-5p, hsa-miR-4450, hsa-miR-4743-3p, hsa-miR-450a-2-3p, hsa-miR-4731-3p, hsa-miR-6814-5p, hsa-miR-16-5p, hsa-miR-4680-3p, hsa-miR-6891-5p, hsa-miR-378a-3p, hsa-miR-4260, hsa-miR-1226-3p, hsa-miR-4722-5p, hsa-miR-5010-3p, hsa-miR-7151-3p, hsa-miR-211-5p, hsa-miR-6810-5p, hsa-miR-1-3p, hsa-miR-633, hsa-miR-6780b-5p, hsa-miR-1272, hsa-miR-30b-3p, hsa-miR-5572, hsa-miR-6894-3p,
hsa-miR-6795-5p, hsa-miR-6843-3p, hsa-miR-4438, hsa-miR-764, hsa-miR-204-5p, hsa-miR-7110-3p, hsa-miR-590-3p, hsa-miR-6795-3p, hsa-miR-5690, hsa-miR-3679-3p, hsa-miR-4435, hsa-miR-3664-3p, hsa-miR-3934-5p, hsa-miR-92b-5p, hsa-miR-4441, hsa-miR-193b-5p, hsa-miR-4258, hsa-miR-6857-5p, hsa-miR-4768-3p, hsa-miR-34b-3p, hsa-miR-1470, hsa-miR-3614-5p, hsa-miR-371a-5p, hsa-miR-1279, hsa-miR-4725-3p,
hsa-miR-6790-3p, hsa-miR-5001-5p, hsa-miR-3182, hsa-miR-483-5p, hsa-miR-185-3p, hsa-miR-762, hsa-miR-6808-5p, hsa-miR-8079, hsa-let-7c-5p, hsa-miR-5196-5p, hsa-miR-3147, hsa-miR-208b-3p, hsa-miR-4695-5p, hsa-miR-6887-3p, hsa-miR-4452, hsa-miR-3175, hsa-miR-2113, hsa-miR-372-5p, hsa-miR-3187-3p, hsa-miR-4735-5p, hsa-miR-378a-5p, hsa-miR-4728-5p, hsa-miR-136-5p, hsa-miR-26b-5p, hsa-miR-6845-3p,
hsa-miR-200b-3p, hsa-miR-588, hsa-miR-4492, hsa-miR-6809-3p, hsa-miR-4282, hsa-miR-6500-3p, hsa-miR-7107-5p, hsa-miR-6865-3p, hsa-miR-429, hsa-miR-4283, hsa-miR-30c-2-3p, hsa-miR-186-3p, hsa-miR-6821-3p, hsa-miR-3663-5p, hsa-miR-5588-5p, hsa-miR-578, hsa-miR-371b-5p, hsa-miR-4749-3p, hsa-miR-5591-5p, hsa-miR-6499-3p, hsa-miR-627-3p, hsa-miR-378b, hsa-miR-6726-5p, hsa-miR-6780a-5p, hsa-miR-4524b-3p,
hsa-miR-125a-3p, hsa-miR-4635, hsa-miR-6788-5p, hsa-miR-4446-5p, hsa-miR-2053, hsa-miR-939-5p, hsa-miR-616-5p, hsa-miR-6849-3p, hsa-miR-766-5p, hsa-miR-149-3p, hsa-miR-665, hsa-miR-3161, hsa-miR-599, hsa-miR-6504-3p, hsa-miR-362-3p, hsa-miR-510-5p, hsa-miR-6884-5p, hsa-miR-887-5p, hsa-miR-4300, hsa-miR-3689c, hsa-miR-197-3p, hsa-miR-203b-3p, hsa-miR-548u, hsa-miR-4652-3p, hsa-miR-3124-3p,
hsa-miR-660-3p, hsa-miR-422a, hsa-miR-373-5p, hsa-miR-4433a-3p, hsa-miR-6791-5p, hsa-miR-4701-5p, hsa-miR-6779-5p, hsa-miR-378f, hsa-miR-4649-3p, hsa-miR-6873-3p, hsa-miR-3938, hsa-miR-466, hsa-miR-6855-5p, hsa-miR-6868-3p, hsa-miR-6803-3p, hsa-miR-7106-3p, hsa-miR-623, hsa-miR-8087, hsa-miR-5100, hsa-miR-1827, hsa-miR-6887-5p, hsa-miR-143-5p, hsa-miR-4786-3p, hsa-miR-19a-5p, hsa-miR-6890-5p,
hsa-miR-4733-5p, hsa-miR-652-3p, hsa-miR-6766-3p, hsa-miR-1234-3p, hsa-miR-7515, hsa-miR-4768-5p, hsa-miR-4498, hsa-miR-3689b-3p, hsa-miR-526b-5p, hsa-miR-1343-5p, hsa-miR-6740-3p, hsa-miR-4478, hsa-miR-513c-3p, hsa-miR-224-5p, hsa-miR-95-5p, hsa-miR-6832-5p, hsa-miR-2052, hsa-miR-6895-3p, hsa-miR-7106-5p, hsa-miR-2110, hsa-miR-603, hsa-miR-4252, hsa-miR-6763-5p, hsa-miR-19b-2-5p, hsa-miR-3150a-3p,
hsa-miR-5585-3p, hsa-miR-1248, hsa-miR-30c-1-3p, hsa-miR-1288-5p, hsa-miR-133a-3p, hsa-miR-1237-3p, hsa-miR-3173-3p, hsa-miR-6807-5p, hsa-miR-29a-3p, hsa-miR-6883-5p, hsa-miR-329-3p, hsa-miR-4799-3p, hsa-miR-6785-5p, hsa-miR-3606-3p, hsa-miR-5193, hsa-miR-940, hsa-miR-1324, hsa-miR-500b-3p, hsa-miR-4672, hsa-miR-3929, hsa-miR-6888-3p, hsa-miR-7158-3p, hsa-miR-3170, hsa-miR-200c-3p, hsa-miR-8485,
hsa-miR-1245a, hsa-miR-7845-5p, hsa-miR-6780b-3p, hsa-miR-640, hsa-miR-34a-5p, hsa-miR-3690, hsa-miR-4775, hsa-miR-512-5p, hsa-miR-6513-3p, hsa-miR-186-5p, hsa-miR-5787, hsa-miR-6740-5p, hsa-miR-3140-5p, hsa-miR-3682-3p, hsa-miR-6769a-3p, hsa-miR-4469, hsa-miR-378i, hsa-miR-765, hsa-miR-6749-3p, hsa-let-7b-5p, hsa-miR-6514-3p, hsa-miR-4254, hsa-miR-3689a-3p, hsa-miR-4270, hsa-miR-4780,
hsa-miR-5586-3p, hsa-miR-4747-5p, hsa-miR-19b-1-5p, hsa-miR-6131, hsa-miR-378d, hsa-miR-6833-3p, hsa-miR-4731-5p, hsa-miR-4279, hsa-miR-1303, hsa-miR-6758-3p, hsa-miR-335-5p, hsa-miR-1233-3p, hsa-let-7d-5p, hsa-miR-6817-3p, hsa-miR-103a-3p
